Delayed eruption of permanent teeth
Homo sapiens, Human Phenotype Ontology gene annotations

Delayed tooth eruption affecting the secondary dentition.

Identifier: HP:0000696
Synonyms: Delayed eruption of adult teeth; Delayed eruption of secondary dentition; Delayed eruption of secondary teeth; Delayed permanent dentition
Parent terms: is a Delayed eruption of teeth
Child terms with annotated genes: Multiple non-erupting secondary teeth (1)

Genes with this phenotype in their diseases (35):
- SOX4 (SRY-box transcription factor 4): Coffin-Siris syndrome 10 (OMIM:618506, 1/4)
- MSX1 (msh homeobox 1): Oligodontia (ORPHA:99798, frequent)
- SLC37A4 (solute carrier family 37 member 4): Glycogen storage disease due to glucose-6-phosphatase deficiency type Ib (ORPHA:79259, occasional)
- KCNJ2 (potassium inwardly rectifying channel subfamily J member 2): Andersen-Tawil syndrome (OMIM:170390)
- RECQL (RecQ like helicase): RECON progeroid syndrome (OMIM:620370, 2/3)
- SFRP4 (secreted frizzled related protein 4): Pyle disease (ORPHA:3005, occasional)
- ADAMTSL1 (ADAMTS like 1): Microcephaly-facial dysmorphism-ocular anomalies-multiple congenital anomalies syndrome (ORPHA:521445, frequent)
- CTSK (cathepsin K): pycnodysostosis (OMIM:265800); Pycnodysostosis (ORPHA:763, occasional)
- TONSL (tonsoku like, DNA repair protein): SPONASTRIME dysplasia (ORPHA:93357, occasional)
- MAU2 (MAU2 sister chromatid cohesion factor): Cornelia de Lange syndrome 7 (OMIM:621570, 1/1)
- EDA (ectodysplasin A): Oligodontia (ORPHA:99798, frequent)
- NSD1 (nuclear receptor binding SET domain protein 1): Sotos syndrome (ORPHA:821, very rare)
- WNT10B (Wnt family member 10B): Oligodontia (ORPHA:99798, frequent)
- EDARADD (EDAR associated via death domain): Oligodontia (ORPHA:99798, frequent)
- SMARCB1 (SWI/SNF related BAF chromatin remodeling complex subunit B1): intellectual disability, autosomal dominant 15 (OMIM:614608, 3/3)
- TGFA (transforming growth factor alpha): Oligodontia (ORPHA:99798, frequent)
- ANKH (ANKH inorganic pyrophosphate transport regulator): craniometaphyseal dysplasia, autosomal dominant (OMIM:123000, 1/1)
- PAX9 (paired box 9): Oligodontia (ORPHA:99798, frequent)
- FAM20A (FAM20A golgi associated secretory pathway pseudokinase): amelogenesis imperfecta type 1G (OMIM:204690, 4/4)
- WNT10A (Wnt family member 10A): Oligodontia (ORPHA:99798, frequent)
- IKBKG (inhibitor of nuclear factor kappa B kinase regulatory subunit gamma): Incontinentia pigmenti (ORPHA:464, occasional)
- SUMO1 (small ubiquitin like modifier 1): Oligodontia (ORPHA:99798, frequent)
- GJA1 (gap junction protein alpha 1): craniometaphyseal dysplasia, autosomal recessive (OMIM:218400)
- MIA3 (MIA SH3 domain ER export factor 3): odontochondrodysplasia 2 with hearing loss and diabetes (OMIM:619269, 4/4)
- PIGF (phosphatidylinositol glycan anchor biosynthesis class F): onychodystrophy, osteodystrophy, impaired intellectual development, and seizures syndrome (OMIM:619356, 1/2)
- LRP6 (LDL receptor related protein 6): Oligodontia (ORPHA:99798, frequent)
- ATP6V1B2 (ATPase H+ transporting V1 subunit B2): DOORS syndrome (ORPHA:79500, occasional)
- TBC1D24 (TBC1 domain family member 24): DOORS syndrome (ORPHA:79500, occasional)
- IRF6 (interferon regulatory factor 6): Oligodontia (ORPHA:99798, frequent)
- ROR2 (ROR family WNT receptor 2): autosomal recessive Robinow syndrome (OMIM:268310); brachydactyly type B1 (OMIM:113000)
- APC2 (APC regulator of Wnt signaling pathway 2): Sotos syndrome (ORPHA:821, very rare)
- GREM2 (gremlin 2, DAN family BMP antagonist): Oligodontia (ORPHA:99798, frequent)
- FGFR1 (fibroblast growth factor receptor 1): Oligodontia (ORPHA:99798, frequent)
- NPHS1 (NPHS1 adhesion molecule, nephrin): Congenital nephrotic syndrome, Finnish type (ORPHA:839, very frequent)
- RUNX2 (RUNX family transcription factor 2): cleidocranial dysplasia 1 (OMIM:119600)

Further genes annotated to more specific terms (1):
TEKT3
